engulfment of target by autophagosome
Homo sapiens, Gene Ontology annotations

The membrane invagination process by which an autophagosomal membrane surrounds an object that will be degraded by macroautophagy.

Identifier: GO:0061736
Parent terms: is a membrane invagination; part of autophagosome assembly
Aspect: biological process
Evidence codes: IMP mutant phenotype

Genes annotated directly (1):
- SMURF1 (SMAD specific E3 ubiquitin protein ligase 1): involved in, IMP (part of type 2 mitophagy) PMID:22020285
